ZNF771 (zinc finger protein 771)
Homo sapiens, ChEA3 tissue library, lymphatic

Content: genes co-expressed with the factor in samples of this tissue

Co-expressed genes (300):
AURKC ZNF696 RP3-369A17.6 PIWIL4 JOSD2 MIEF2 ZNF572 ADGRE4P DIXDC1 POMGNT1 IFITM10 LRRC2 SLC27A3 SIL1 FAM131A RP11-510N19.3 RP11-166B2.9 RP11-680G24.7 RP11-958N24.4 ENTREP3 ELMO3 EIF2B3 SMIM1 TBX6 RASGRP4
PCYT2 LLNLF-173C4.1 MRPS33P4 PGPEP1 NPM1P33 RP11-545G3.2 RP11-1281K21.9 PPFIA3 MRPS36P2 MRPL37P1 PAICSP7 RP11-67H24.1 COX6CP5 RPS29P6 RBMX2P4 RP11-182J1.11 RP11-349F21.1 SNRPCP18 RP11-5G18.2 ARL2BPP3 RP11-153F5.2 RP11-571I18.2 MTND4LP17 PLEKHH3 TP53I3
RP11-467I20.4 RP11-377K22.2 SPAG7 AC002985.3 SLC66A2P1 NIFKP4 RP11-627D16.2 IGHVIV-44-1 RP11-876F14.2 RPL7L1P7 OR6C71P CYB5AP5 RP11-752P2.1 ABCB9 COX17P1 RP11-88H1.1 AP000889.2 CYCSP12 AC016727.3 RP11-616M22.9 MTND1P33 RP1-197J16.1 RP11-657G5.2 RP3-380C13.2 RPL32P14
AC053503.2 ARL2BPP5 CTD-2151A2.2 PHKBP2 RP11-700E23.3 RP11-146F11.3 RP6-43L17.2 IGKV3OR2-5 RP11-225B17.1 BTG4P1 RP11-80N2.2 UBE2M NICN1 GNG5P5 HIGD1AP15 RP11-44I10.5 RP11-622A1.1 PTP4A1P5 CYP2C56P RP11-521F1.1 RP11-378N18.1 RP4-810F7.1 CTD-2258A20.3 HTATIP2 RP1-138A5.2
RP11-13A1.2 CTB-147N14.4 MTND1P7 RP5-1052M9.1 CTD-2323K18.3 AC012306.2 RPS28P8 FTLP13 NUP210P2 AC079987.2 FGFR3P6 WBP1LP12 RP4-640E24.1 RP11-693N9.1 CTD-2564P9.3 RP11-321E2.12 RP11-90K18.1 URAHP C1DP1 RP11-133N21.12 RBMY2XP SRGNP1 RP11-131J4.12 RP11-726G23.2 RP11-361F19.1
RP11-380D15.2 GAL3ST1 NFU1P2 SDR42E1P4 TSEN34 XXBAC-BPG16N22.5 MRPS6P4 RP11-688D15.1 RP11-116O11.2 SNRPGP11 KRTAP13-6P LLNLF-173C4.2 RP11-419N10.6 RP13-146A14.1 RP11-559N14.6 RP1-276J11.3 RP11-841C19.4 RP11-510N19.2 OR5BS1 AC123900.2 RP11-336A10.7 DPRXP7 RP11-499P1.1 SAC3D1 RP11-627K11.5
SUMO2P5 SAPCD2P2 TBC1D10B RP3-422G23.3 CFTRP2 LA16C-4G1.4 AC093162.3 HAGH UBE2Q2P9 RP11-139F9.1 MRPS31P1 RP11-379P1.4 GS1-388B5.2 RFKP2 ARL2BPP7 GLT1D1 AC078974.2 AL139333.1 ABC8-43014700C16.1 AC004386.3 AC005042.1 AC005176.3 AC006366.3 AC006390.4 AC006499.9
AC006989.2 AC007322.5 AC007967.2 AC008622.1 AC008641.1 AC009121.1 AC009161.1 AC010086.5 AC010141.6 AC010518.2 AC011380.1 AC012363.1 AC016734.1 AC018902.1 AC022210.1 AC026185.1 AC026449.1 AC055866.1 AC063956.1 AC063956.2 AC069499.1 AC073130.2 AC074033.1 AC087651.1 AC091304.1
AC098784.1 AC104581.1 AC105009.1 AC107399.1 AC126407.1 AC137527.2 AF228730.5 AJ239318.1 AL049872.1 AL050303.12 AL135842.1 AL138751.1 AL158839.1 AL162426.1 AL353997.11 AL356135.1 AL645922.1 AP001888.1 BRK1P2 CDY19P CDY8P CH17-184J24.2 CH17-184J24.3 CH17-184J24.4 CH17-184J24.5
CH17-220P3.1 CH17-220P3.2 CH17-220P3.3 CR753845.1 CR759815.1 CR847794.1 CT476828.1 CT476828.10 CT476828.12 CT476828.13 CT476828.14 CT476828.15 CT476828.16 CT476828.17 CT476828.18 CT476828.19 CT476828.2 CT476828.23 CT476828.24 CT476828.25 CT476828.3 CT476828.4 CT476828.6 CT476828.7 CT476828.8
CT476828.9 CT47A10 CT47A2 CT47A3 CT47A4 CT47A5 CT47A8 CT47A9 CTC-360J11.6 CTC-394G3.1 CTD-2031P19.4 CTD-2057D4.2 CTD-2151L9.2 CTD-2331H12.9 CTD-2351A8.1 CTD-2579N5.4 DUX4L1 DUX4L2 DUX4L3 DBET DUX4L5 DUX4L6 DUX4L7 DUX4L8 FABP5P13
FAM90A18 FAM90A19 GAGE12C GAGE12D GRAMD4P6 GS1-383H3.6 GU182339.6 GU182343.7 GU182354.3 GU182354.5 GU182358.3 HMGB1P22 HMGN1P32 HNRNPDLP3 HPRT1P3 IGHD1-1 IGHD1-14 IGHD1-20 IGHD1-26 IGHD1-7 IGHD1OR15-1A IGHD1OR15-1B IGHD2-21 IGHD4-11 IGHD4-17
